Organism: Gallus gallus
Source: miRDB v6.0
Method: targets predicted by MirTarget, scored from 50 to 100; a score above 80 is most likely real

Predicted targets, score 80 to 90 (44):
- AHSA2 (AHA1, activator of heat shock 90kDa protein ATPase homolog 2)
- APP (amyloid beta precursor protein)
- CACNA2D1 (calcium voltage-gated channel auxiliary subunit alpha2delta 1)
- CCDC9B (CCDC9B coiled-coil domain containing 9B)
- CHAD (chondroadherin)
- CLDN18 (claudin 18)
- CNKSR2 (connector enhancer of kinase suppressor of Ras 2)
- EME2 (essential meiotic structure-specific endonuclease subunit 2)
- ESM1 (endothelial cell specific molecule 1)
- FNDC7 (fibronectin type III domain containing 7)
- FSD2 (fibronectin type III and SPRY domain containing 2)
- GHRH (growth hormone releasing hormone)
- KIAA1549 (KIAA1549)
- LAT2 (linker for activation of T cells family member 2)
- LCLAT1 (lysocardiolipin acyltransferase 1)
- LIN7C (lin-7 homolog C, crumbs cell polarity complex component)
- LMLN (leishmanolysin like peptidase)
- LOC124416954 (heat shock 70 kDa protein 12A-like)
- LOC422926 (uncharacterized LOC422926)
- MSRB1 (methionine sulfoxide reductase B1)
- NEURL1 (neuralized E3 ubiquitin protein ligase 1)
- NME6 (NME/NM23 nucleoside diphosphate kinase 6)
- NRXN1 (neurexin 1)
- ORC2 (origin recognition complex subunit 2)
- PAPLN (papilin, proteoglycan like sulfated glycoprotein)
- PDCD10 (programmed cell death 10)
- POP5 (POP5 homolog, ribonuclease P/MRP subunit)
- PPP3R1 (protein phosphatase 3 regulatory subunit B, alpha)
- PRDM6 (PR/SET domain 6)
- PRKAB1 (protein kinase AMP-activated non-catalytic subunit beta 1)
- RORA (RAR related orphan receptor A)
- SLC25A12 (solute carrier family 25 member 12)
- SLC4A1AP (solute carrier family 4 member 1 adaptor protein)
- SMG1 (SMG1, nonsense mediated mRNA decay associated PI3K related kinase)
- SPATA18 (spermatogenesis associated 18)
- SPIC (Spi-C transcription factor)
- TDRP (testis development related protein)
- TSLIG3B (tRNA splicing ligase complex subunit 3B)
- TSPAN12 (tetraspanin 12)
- WASHC4 (WASH complex subunit 4)
- XBP1 (X-box binding protein 1)
- XKR7 (XK related 7)
- YWHAG (tyrosine 3-monooxygenase/tryptophan 5-monooxygenase activation protein gamma)
- ZSWIM6 (zinc finger SWIM-type containing 6)

Predicted targets, score 90 to 100 (8):
- LRTM2 (leucine rich repeats and transmembrane domains 2)
- RAB8A (RAB8A, member RAS oncogene family)
- TAOK1 (TAO kinase 1)
- AKNAD1 (AKNA domain containing 1)
- SARM1 (sterile alpha and TIR motif containing 1)
- ARHGAP33 (Rho GTPase activating protein 33)
- SLC22A23 (solute carrier family 22 member 23)
- ATRNL1 (attractin like 1)

Transcript models since retired from RefSeq, score 80 or more (25):
XM_015289420, XM_015289768, XM_015295822, XM_428938, XM_015296509, XM_015288648, XM_015279344, XM_015279341, XM_015279854, XM_015278701, XM_015279345, XM_015295825, XM_015295800, XM_015289771, XM_015296511, XM_003641730, XM_015286169, XM_015281018, XM_004937046, XM_015284534, XM_015295808, XM_015301090, XM_015295814, XM_015281012, XM_015279342

microRNA: gga-miR-6618-5p
